Compound: 5-amino-2H-isoquinolin-1-one
Species: Homo sapiens
Database: DSigDB
Evidence: ChEMBL activity

Targets (1):
- RECQL (RecQ like helicase): Potency 19952.6 nM
